Wide Field cell - Eye
Homo sapiens, Enrichr library HuBMAP ASCTplusB augmented 2022

Set type: marker genes of a cell type
Resource: https://hubmapconsortium.github.io/ccf-asct-reporter/

Genes (103):
AC009336.19, ACLY, ACTR2, ADIPOR1, ARCN1, ARF1, ARFGAP3, ATOSB, BRD2, CAP1, CARS1, CD151, CMPK1, COLGALT1, COPA, CORO1C, CRELD1, CSRP1, CTTN, DCTN1, DDX41, DYNC1LI2, ENTPD6, ERP44, EXOC7,
FAM114A1, FAM120A, FKBP9, GDI1, GGA3, GLG1, GNG12, GOLGA3, GOLGA5, HDLBP, HEXIM1, HOXB8, HSP90B1, ILRUN, ITPRIPL2, LARP1, LMAN2, LRRC59, MAT2A, MAVS, MFGE8, MOB3A, MON1B, MYL12A, NBR1,
NPTN, NUCB1, OS9, PAF1, PARVA, PCYT1A, PIGT, PKM, PLIN3, PLOD3, POLH, PPIB, PRRC1, PYGB, RAB1B, RAB5A, RHOA, RHOC, RNF41, RNF6, RSU1, SCG2, SEC13, SEC31A, SEL1L,
SERINC3, SIGMAR1, SND1, SRPRA, SSH1, STAU1, SUPT5H, SZRD1, TADA3, TFG, TGOLN2, TIMP2, TM9SF4, TMEM43, TPD52L2, TWF1, UBE2Z, UGP2, VAMP3, VAMP7, VCL, VIP, WASHC2A, WDR1, YARS1,
ZBTB4, ZC3HAV1, ZDHHC9
